# autosomal dominant limb-girdle muscular dystrophy

Organism: Caenorhabditis elegans
Source: Alliance of Genome Resources disease annotations
Evidence codes: IEA electronic annotation

A limb-girdle muscular dystrophy that has material basis in autosomal dominant inheritance.

Associated genes (2):
- clp-1 (Calpain clp-1): implicated via orthology, IEA based on CAPN3 (Hsa)
- clp-7 (Calpain catalytic domain-containing protein): implicated via orthology, IEA based on CAPN3 (Hsa)

Further genes annotated to more specific terms (12):
cav-1, dnj-13, dnj-24, ifa-1, ifa-3, ifb-2, ifc-1, lmn-1, msi-1, mua-6, sqd-1, tsr-1

Identifier: DOID:0110273
Parent terms: is a autosomal dominant disease; is a limb-girdle muscular dystrophy
Child terms with annotated genes: rippling muscle disease 2 (1); autosomal dominant Emery-Dreifuss muscular dystrophy 2 (6); autosomal dominant limb-girdle muscular dystrophy type 2 (1); autosomal dominant limb-girdle muscular dystrophy type 1 (2); autosomal dominant limb-girdle muscular dystrophy type 3 (2)
